Organism: Mus musculus
Source: miEAA, miRTarBase mature

microRNAs (2):
mmu-let-7b-5p, mmu-miR-30e-5p

microRNA set: Jph4
